microRNA set: motogenic signaling involved in postnatal olfactory bulb interneuron migration (GO:0021837)
Species: Rattus norvegicus
Database: miEAA, GO Annotations indirect mature

microRNAs (1):
rno-miR-214-3p
